Organism: Homo sapiens
Source: Harmonizome dataset DISEASES Text-mining Gene-Disease Association Evidence Scores
Set type: disease
Association: gene-disease associations from automated text-mining of biomedical literature
Measurement: association by text-mining

Genes (54):
- UACA (uveal autoantigen with coiled-coil domains and ankyrin repeats)
- HLA-C (major histocompatibility complex, class I, C)
- AKNA (AT-hook transcription factor)
- TYR (tyrosinase)
- SAG (S-antigen visual arrestin)
- CD4 (CD4 molecule)
- HLA-DRB4 (major histocompatibility complex, class II, DR beta 4)
- C1orf141 (chromosome 1 open reading frame 141)
- RBP3 (retinol binding protein 3)
- CEP43 (centrosomal protein 43)
- FCHSD2 (FCH and double SH3 domains 2)
- HLA-DRB1 (major histocompatibility complex, class II, DR beta 1)
- TRAF3IP2 (TRAF3 interacting protein 2)
- HLA-A (major histocompatibility complex, class I, A)
- TRAF5 (TNF receptor associated factor 5)
- BLTP1 (bridge-like lipid transfer protein family member 1)
- HLA-DQA1 (major histocompatibility complex, class II, DQ alpha 1)
- PMEL (premelanosome protein)
- HLA-DQA2 (major histocompatibility complex, class II, DQ alpha 2)
- TGFBR3 (transforming growth factor beta receptor 3)
- HLA-DQB1 (major histocompatibility complex, class II, DQ beta 1)
- TYRP1 (tyrosinase related protein 1)
- SATB2 (SATB homeobox 2)
- CTLA4 (cytotoxic T-lymphocyte associated protein 4)
- IL2RA (interleukin 2 receptor subunit alpha)
- COX8A (cytochrome c oxidase subunit 8A)
- PTPN22 (protein tyrosine phosphatase non-receptor type 22)
- TNIP1 (TNFAIP3 interacting protein 1)
- HLA-DRB5 (major histocompatibility complex, class II, DR beta 5)
- MRAP (melanocortin 2 receptor accessory protein)
- NLRP1 (NLR family pyrin domain containing 1)
- PSIP1 (PC4 and SRSF1 interacting protein 1)
- IL23R (interleukin 23 receptor)
- PDCD1 (programmed cell death 1)
- HLA-DQB3 (major histocompatibility complex, class II, DQ beta 3)
- IL2 (interleukin 2)
- HLA-B (major histocompatibility complex, class I, B)
- TNFAIP3 (TNF alpha induced protein 3)
- CST4 (cystatin S)
- KIR3DL2 (killer cell immunoglobulin like receptor, three Ig domains and long cytoplasmic tail 2)
- FASLG (Fas ligand)
- TSKU (tsukushi, small leucine rich proteoglycan)
- IL23A (interleukin 23 subunit alpha)
- DPYSL5 (dihydropyrimidinase like 5)
- CSN2 (casein beta)
- TBX21 (T-box transcription factor 21)
- KLRD1 (killer cell lectin like receptor D1)
- IL21 (interleukin 21)
- ESD (esterase D)
- MIF (macrophage migration inhibitory factor)
- CISH (cytokine inducible SH2 containing protein)
- LYZ (lysozyme)
- AURKA (aurora kinase A)
- HLA-DPB1 (major histocompatibility complex, class II, DP beta 1)

Set: vogt-koyanagi-harada disease
A hypersensitivity reaction type II disease that is caused by T helper cell mediated autoimmune attack of melanocytes resulting in inflammation of the inside of the eye, whitening of hair, skin pigment loss, and meningitis. (Human Disease Ontology, DOID_12297)
